# PD231452

Organism: Homo sapiens
Source: Probes & Drugs

Targets (4):
- ALDH1A1 (aldehyde dehydrogenase 1 family member A1): biochemical pActivity 4.45
- HPGD (15-hydroxyprostaglandin dehydrogenase): biochemical pActivity 4.55
- KDM4E (lysine demethylase 4E): biochemical pActivity 4.5
- POLB (DNA polymerase beta): biochemical pActivity 5.45
